Gene list: TG(18:0/22:4(7Z,10Z,13Z,16Z)/22:6(4Z,7Z,10Z,13Z,16Z,19Z))
Species: Homo sapiens
Database: Harmonizome dataset HMDB Metabolites of Enzymes
Link: http://www.hmdb.ca/metabolites/HMDB45260
Set type: metabolite
Association: protein-metabolite associations by manual literature curation
Measurement: association by literature curation

Genes (34):
- APOA1 (apolipoprotein A1)
- APOA4 (apolipoprotein A4)
- APOA5 (apolipoprotein A5)
- APOB (apolipoprotein B)
- APOC3 (apolipoprotein C3)
- APOE (apolipoprotein E)
- CD36 (CD36 molecule (CD36 blood group))
- CEL (carboxyl ester lipase)
- CES1 (carboxylesterase 1)
- CETP (cholesteryl ester transfer protein)
- CPT1A (carnitine palmitoyltransferase 1A)
- CPT1B (carnitine palmitoyltransferase 1B)
- CPT2 (carnitine palmitoyltransferase 2)
- DGAT1 (diacylglycerol O-acyltransferase 1)
- DGAT2 (diacylglycerol O-acyltransferase 2)
- LIPA (lipase A, lysosomal acid type)
- LIPC (lipase C, hepatic type)
- LIPE (lipase E, hormone sensitive type)
- LIPF (lipase F, gastric type)
- LIPG (lipase G, endothelial type)
- LPL (lipoprotein lipase)
- MGLL (monoglyceride lipase)
- MOGAT1 (monoacylglycerol O-acyltransferase 1)
- MOGAT2 (monoacylglycerol O-acyltransferase 2)
- MOGAT3 (monoacylglycerol O-acyltransferase 3)
- MTTP (microsomal triglyceride transfer protein)
- P4HB (prolyl 4-hydroxylase subunit beta)
- PLB1 (phospholipase B1)
- PNLIP (pancreatic lipase)
- PNLIPRP1 (pancreatic lipase related protein 1)
- PNLIPRP2 (pancreatic lipase related protein 2 (gene/pseudogene))
- PNPLA3 (patatin like domain 3, 1-acylglycerol-3-phosphate O-acyltransferase)
- PNPLA4 (patatin like domain 4, phospholipase and triacylglycerol lipase)
- SLC27A1 (solute carrier family 27 member 1)
